Organism: Homo sapiens
Source: Human Phenotype Ontology gene annotations

Genes with this phenotype in their diseases (184):
- AASS (aminoadipate-semialdehyde synthase): Hyperlysinemia (ORPHA:2203, occasional)
- ALG12: ALG12-congenital disorder of glycosylation (OMIM:607143, 1/1)
- ARHGAP29 (Rho GTPase activating protein 29): Cleft lip/palate (ORPHA:199306, frequent)
- ARHGEF38: Cleft lip/palate (ORPHA:199306, frequent)
- ARID1A: intellectual disability, autosomal dominant 14 (OMIM:614607, 3/3)
- ARV1: developmental and epileptic encephalopathy, 38 (OMIM:617020, 1/1)
- ARX: Early infantile developmental and epileptic encephalopathy (ORPHA:1934, frequent)
- ASPA: Severe Canavan disease (ORPHA:314911, frequent)
- ATP6V0A1: developmental and epileptic encephalopathy 104 (OMIM:619970, 1/2)
- ATP6V1B2: DOORS syndrome (ORPHA:79500, frequent)
- ATP7A: Occipital horn syndrome (ORPHA:198, frequent)
- ATPAF2: mitochondrial complex V (ATP synthase) deficiency, nuclear type 1 (OMIM:604273, 1/1)
- ATRX: alpha-thalassemia/impaired intellectual development syndrome, X-linked (OMIM:301040, 1/1)
- BMP4: Cleft lip/palate (ORPHA:199306, frequent)
- BRAF: Noonan syndrome 7 (OMIM:613706, 4/5)
- CACNA1E: Early infantile developmental and epileptic encephalopathy (ORPHA:1934, frequent)
- CASK: Early infantile developmental and epileptic encephalopathy (ORPHA:1934, frequent)
- CBL: CBL-related disorder (OMIM:613563, 1/3)
- CDH1: Cleft lip/palate (ORPHA:199306, frequent)
- CDKL5: Early infantile developmental and epileptic encephalopathy (ORPHA:1934, frequent)
- CDON: Midline interhemispheric variant of holoprosencephaly (ORPHA:93926, very frequent); Lobar holoprosencephaly (ORPHA:93924, frequent); Alobar holoprosencephaly (ORPHA:93925, very frequent); 1 more
- CHAT: congenital myasthenic syndrome 6 (OMIM:254210)
- CHRNA1: myasthenic syndrome, congenital, 1B, fast-channel (OMIM:608930)
- CHRNB1: congenital myasthenic syndrome 2A (OMIM:616313, 1/1)
- CHRND: congenital myasthenic syndrome 3C (OMIM:616323, 1/1)
- CHRNE: congenital myasthenic syndrome 4A (OMIM:605809)
- CNTN1: Compton-North congenital myopathy (OMIM:612540)
- COBLL1: Cleft lip/palate (ORPHA:199306, frequent)
- COL13A1: Synaptic congenital myasthenic syndrome (ORPHA:98915, frequent)
- COL2A1: Spondylometaphyseal dysplasia, Schmidt type (ORPHA:93316, occasional)
- COLQ: Synaptic congenital myasthenic syndrome (ORPHA:98915, frequent)
- COX18: mitochondrial complex IV deficiency nuclear type 25 (OMIM:621487, 1/1)
- CRIPTO: Midline interhemispheric variant of holoprosencephaly (ORPHA:93926, very frequent); Lobar holoprosencephaly (ORPHA:93924, frequent); Alobar holoprosencephaly (ORPHA:93925, very frequent); 1 more
- DHCR7: Smith-Lemli-Opitz syndrome (OMIM:270400)
- DHDDS: (OMIM:621567, 1/1)
- DISP1: Midline interhemispheric variant of holoprosencephaly (ORPHA:93926, very frequent); Lobar holoprosencephaly (ORPHA:93924, frequent); Alobar holoprosencephaly (ORPHA:93925, very frequent); 1 more
- DLG1: Cleft lip/palate (ORPHA:199306, frequent)
- DLK1: Kagami-Ogata syndrome due to maternal 14q32.2 hypermethylation (ORPHA:254534, frequent)
- DLL1: Midline interhemispheric variant of holoprosencephaly (ORPHA:93926, very frequent); Lobar holoprosencephaly (ORPHA:93924, frequent); Alobar holoprosencephaly (ORPHA:93925, very frequent); 1 more
- DLX4: Cleft lip/palate (ORPHA:199306, frequent)
- DMXL2: Early infantile developmental and epileptic encephalopathy (ORPHA:1934, frequent)
- DONSON: Meier-Gorlin syndrome 10 (OMIM:621528, 1/1)
- DOT1L: Nil-Deshwar neurodevelopmental syndrome (OMIM:621265, 1/1)
- DPYD: Dihydropyrimidine dehydrogenase deficiency (ORPHA:1675, occasional)
- DST: congenital myopathy 29 (OMIM:621510, 1/1); hereditary sensory and autonomic neuropathy type 6 (OMIM:614653)
- DYRK1A: DYRK1A-related intellectual disability syndrome due to 21q22.13q22.2 microdeletion (ORPHA:268261, occasional)
- ECHS1: mitochondrial short-chain Enoyl-Coa hydratase 1 deficiency (OMIM:616277, 1/2)
- EIF4A2: neurodevelopmental disorder with hypotonia and speech delay, with or without seizures (OMIM:620455, 1/1)
- FBXO22: Tayoun-Maawali syndrome (OMIM:621184, 6/7)
- FEM1B: neurodevelopmental disorder with behavioral, ear, and skeletal abnormalities (OMIM:621263, 1/1)
- FGF8: Midline interhemispheric variant of holoprosencephaly (ORPHA:93926, very frequent); Lobar holoprosencephaly (ORPHA:93924, frequent); Alobar holoprosencephaly (ORPHA:93925, very frequent); 1 more
- FGFR1: Lobar holoprosencephaly (ORPHA:93924, frequent); Semilobar holoprosencephaly (ORPHA:220386, very frequent)
- FOXH1: Midline interhemispheric variant of holoprosencephaly (ORPHA:93926, very frequent); Lobar holoprosencephaly (ORPHA:93924, frequent); Alobar holoprosencephaly (ORPHA:93925, very frequent); 1 more
- GAS1 (growth arrest specific 1): Midline interhemispheric variant of holoprosencephaly (ORPHA:93926, very frequent); Lobar holoprosencephaly (ORPHA:93924, frequent); Alobar holoprosencephaly (ORPHA:93925, very frequent); 1 more
- GBA1: Fetal Gaucher disease (ORPHA:85212, occasional)
- GCH1: GTP cyclohydrolase I deficiency with hyperphenylalaninemia (OMIM:233910, 1/1)
- GCSH: multiple mitochondrial dysfunctions syndrome 7 (OMIM:620423, 1/1)
- GGPS1: muscular dystrophy, congenital hearing loss, and ovarian insufficiency syndrome (OMIM:619518)
- GLI2 (GLI family zinc finger 2): Midline interhemispheric variant of holoprosencephaly (ORPHA:93926, very frequent); Lobar holoprosencephaly (ORPHA:93924, frequent); Alobar holoprosencephaly (ORPHA:93925, very frequent); 1 more
- GLRA2: intellectual developmental disorder, X-linked, syndromic, Pilorge type (OMIM:301076, 1/2)
- GNAO1: Early infantile developmental and epileptic encephalopathy (ORPHA:1934, frequent)
- GNB2: neurodevelopmental disorder with hypotonia and dysmorphic facies (OMIM:619503, 1/12)
- GRHL3: Cleft velum (ORPHA:99772, frequent)
- GRIN1: Early infantile developmental and epileptic encephalopathy (ORPHA:1934, frequent)
- GRM7: Early infantile developmental and epileptic encephalopathy (ORPHA:1934, frequent)
- HADHA: Mitochondrial trifunctional protein deficiency (ORPHA:746, frequent)
- HADHB: Mitochondrial trifunctional protein deficiency (ORPHA:746, frequent)
- HERC2: Prader-Willi syndrome (OMIM:176270, very frequent)
- HRAS: Costello syndrome (ORPHA:3071, occasional); Costello syndrome (OMIM:218040)
- HTRA2: 3-methylglutaconic aciduria type 8 (OMIM:617248)
- IDH1: Metaphyseal chondromatosis with D-2-hydroxyglutaric aciduria (ORPHA:99646, occasional)
- INPP4A: neurodevelopmental disorder with growth impairment, quadriparesis, and poor or absent speech (OMIM:621354, 1/1)
- IRF6: Cleft lip/palate (ORPHA:199306, frequent)
- KCNA1: Early infantile developmental and epileptic encephalopathy (ORPHA:1934, frequent)
- KDM2B (lysine demethylase 2B): neurodevelopmental disorder with congenital cardiac defects and variable renal and ocular abnormalities (OMIM:621474, 1/1)
- KIF5A: myoclonus, intractable, neonatal (OMIM:617235, 1/2)
- KMT5B: intellectual developmental disorder, autosomal dominant 51 (OMIM:617788, 1/7)
- LAMB2: Synaptic congenital myasthenic syndrome (ORPHA:98915, frequent)
- LGI1: Early infantile developmental and epileptic encephalopathy (ORPHA:1934, frequent)
- LYRM4: combined oxidative phosphorylation deficiency 19 (OMIM:615595, 1/2)
- MAGEL2: Prader-Willi syndrome (OMIM:176270, very frequent); Schaaf-Yang syndrome (ORPHA:398069, very frequent); Schaaf-Yang syndrome (OMIM:615547, 3/4)
- MECP2: MECP2-related severe neonatal encephalopathy (ORPHA:209370, frequent)
- MEG3: Kagami-Ogata syndrome due to maternal 14q32.2 hypermethylation (ORPHA:254534, frequent)
- MKRN3: Prader-Willi syndrome (OMIM:176270, very frequent)
- MKRN3-AS1: Prader-Willi syndrome (OMIM:176270, very frequent)
- MPV17: mitochondrial DNA depletion syndrome 6 (hepatocerebral type) (OMIM:256810, 2/2)
- MSX1: Cleft lip/palate (ORPHA:199306, frequent)
- MT-TE: Mitochondrial myopathy with reversible cytochrome C oxidase deficiency (ORPHA:254864, occasional)
- MTM1: X-linked centronuclear myopathy (ORPHA:596, frequent)
- NAA20: intellectual developmental disorder, autosomal recessive 73 (OMIM:619717, 1/5)
- NADK2: progressive encephalopathy with leukodystrophy due to DECR deficiency (OMIM:616034, 1/1)
- NDUFS8: mitochondrial complex I deficiency, nuclear type 2 (OMIM:618222, 1/1)
- NECTIN1: Cleft lip/palate (ORPHA:199306, frequent)
- NEUROD2: Early infantile developmental and epileptic encephalopathy (ORPHA:1934, frequent)
- NIPBL: Cornelia de Lange syndrome 1 (OMIM:122470, 1/1)
- NODAL: Midline interhemispheric variant of holoprosencephaly (ORPHA:93926, very frequent); Lobar holoprosencephaly (ORPHA:93924, frequent); Alobar holoprosencephaly (ORPHA:93925, very frequent); 1 more
- NONO: Macrocephaly-intellectual disability-left ventricular non compaction syndrome (ORPHA:466791, frequent)
- NOTCH3: autosomal recessive cerebral arteriopathy with subcortical infarcts and leukoencephalopathy 1 (OMIM:621295, 2/11)
- NPAP1: Prader-Willi syndrome (OMIM:176270, very frequent)
- NSD1: Sotos syndrome (OMIM:117550, 1/1)
- NUDT2: intellectual developmental disorder with or without peripheral neuropathy (OMIM:619844, 7/7)
- NUP214: encephalopathy, acute, infection-induced, susceptibility to, 9 (OMIM:618426, 1/3)
- OCA2: Angelman syndrome due to maternal 15q11q13 deletion (ORPHA:98794, frequent)
- OTC: Ornithine transcarbamylase deficiency (ORPHA:664, frequent)
- PDGFRA: Cleft lip/palate (ORPHA:199306, frequent)
- PEX1: peroxisome biogenesis disorder 1A (Zellweger) (OMIM:214100, 1/1)
- PEX12 (peroxisomal biogenesis factor 12): peroxisome biogenesis disorder 3A (Zellweger) (OMIM:614859, 1/1)
- PEX19: peroxisome biogenesis disorder 12A (Zellweger) (OMIM:614886, 1/1)
- PEX2: peroxisome biogenesis disorder 5A (Zellweger) (OMIM:614866, 1/4)
- PEX5: peroxisome biogenesis disorder 2A (Zellweger) (OMIM:214110)
- PIGP: Early infantile developmental and epileptic encephalopathy (ORPHA:1934, frequent)
- PIGQ: Early infantile developmental and epileptic encephalopathy (ORPHA:1934, frequent)
- PLAA: neurodevelopmental disorder with progressive microcephaly, spasticity, and brain anomalies (OMIM:617527)
- PLCH1: Alobar holoprosencephaly (ORPHA:93925, very frequent)
- PNKP: Early infantile developmental and epileptic encephalopathy (ORPHA:1934, frequent)
- POGZ: intellectual disability-microcephaly-strabismus-behavioral abnormalities syndrome (OMIM:616364, 1/5)
- PPP1R21: neurodevelopmental disorder with hypotonia, facial dysmorphism, and brain abnormalities (OMIM:619383, 1/6)
- PQBP1: Renpenning syndrome (OMIM:309500)
- PTCH1: Midline interhemispheric variant of holoprosencephaly (ORPHA:93926, very frequent); Lobar holoprosencephaly (ORPHA:93924, frequent); Alobar holoprosencephaly (ORPHA:93925, very frequent); 1 more
- PTPN23: neurodevelopmental disorder and structural brain anomalies with or without seizures and spasticity (OMIM:618890, 1/1)
- PTS: BH4-deficient hyperphenylalaninemia A (OMIM:261640)
- PWAR1: Prader-Willi syndrome (OMIM:176270, very frequent)
- PWRN1: Prader-Willi syndrome (OMIM:176270, very frequent)
- RAPSN: congenital myasthenic syndrome 11 (OMIM:616326, 3/4)
- RARS2: pontocerebellar hypoplasia type 6 (OMIM:611523, 2/3)
- RERE: neurodevelopmental disorder with or without anomalies of the brain, eye, or heart (OMIM:616975, 2/2); RERE-related neurodevelopmental syndrome (ORPHA:494344, occasional)
- RHBDF2: Palmoplantar keratoderma-esophageal carcinoma syndrome (ORPHA:2198, frequent)
- RHOBTB2: Early infantile developmental and epileptic encephalopathy (ORPHA:1934, frequent)
- RIC1: Cleft lip/palate (ORPHA:199306, frequent)
- RTL1: Kagami-Ogata syndrome due to maternal 14q32.2 hypermethylation (ORPHA:254534, frequent)
- SATB2: chromosome 2q32-q33 deletion syndrome (OMIM:612313, 1/1)
- SCN1B: Early infantile developmental and epileptic encephalopathy (ORPHA:1934, frequent)
- SCN2A: Early infantile developmental and epileptic encephalopathy (ORPHA:1934, frequent)
- SEL1L: progressive ataxia absent speech neurodevelopmental disorder with poor growth and dysmorphic facies (OMIM:621067, 1/1)
- SEPSECS: Pontocerebellar hypoplasia type 2 (ORPHA:2524, frequent)
- SGSM3: autosomal recessive intellectual developmental disorder 84 (OMIM:620401, 1/1)
- SHH: Midline interhemispheric variant of holoprosencephaly (ORPHA:93926, very frequent); Lobar holoprosencephaly (ORPHA:93924, frequent); Alobar holoprosencephaly (ORPHA:93925, very frequent); 1 more
- SIK1: Early infantile developmental and epileptic encephalopathy (ORPHA:1934, frequent)
- SIM1: 6q16 microdeletion syndrome (ORPHA:171829, frequent)
- SIX3: Midline interhemispheric variant of holoprosencephaly (ORPHA:93926, very frequent); Lobar holoprosencephaly (ORPHA:93924, frequent); Alobar holoprosencephaly (ORPHA:93925, very frequent); 1 more
- SLC25A1: myasthenic syndrome, congenital, 23, presynaptic (OMIM:618197, 1/3)
- SLC25A19: Amish lethal microcephaly (OMIM:607196, 1/1)
- SLC25A22: Early infantile developmental and epileptic encephalopathy (ORPHA:1934, frequent)
- SLC32A1 (solute carrier family 32 member 1): Early infantile developmental and epileptic encephalopathy (ORPHA:1934, frequent)
- SLC52A1: ariboflavinosis (OMIM:615026)
- SLC5A7: congenital myasthenic syndrome 20 (OMIM:617143, 2/5)
- SMARCB1: intellectual disability, autosomal dominant 15 (OMIM:614608, 4/4)
- SMARCC2: Coffin-Siris syndrome 8 (OMIM:618362, 8/15)
- SMC1A: Semilobar holoprosencephaly (ORPHA:220386, very frequent)
- SNHG14: Prader-Willi syndrome (OMIM:176270, very frequent)
- SNORD115-1: Prader-Willi syndrome (OMIM:176270, very frequent)
- SNORD116-1: Prader-Willi syndrome (OMIM:176270, very frequent)
- SNRPN: Prader-Willi syndrome due to translocation (ORPHA:177907, very frequent)
- SOX11: intellectual developmental disorder with microcephaly and with or without ocular malformations or hypogonadotropic hypogonadism (OMIM:615866, 1/2)
- SPTBN1: developmental delay, impaired speech, and behavioral abnormalities (OMIM:619475, 1/29)
- SPTBN4: neurodevelopmental disorder with hypotonia, neuropathy, and deafness (OMIM:617519, 6/6)
- SRSF1: neurodevelopmental disorder with dysmorphic facies and behavioral abnormalities (OMIM:620489, 1/1)
- STAG2: Alobar holoprosencephaly (ORPHA:93925, very frequent); Semilobar holoprosencephaly (ORPHA:220386, very frequent)
- STIL: Midline interhemispheric variant of holoprosencephaly (ORPHA:93926, very frequent); Lobar holoprosencephaly (ORPHA:93924, frequent); Alobar holoprosencephaly (ORPHA:93925, very frequent); 1 more
- TALDO1: transaldolase deficiency (OMIM:606003)
- TBC1D24: DOORS syndrome (ORPHA:79500, frequent)
- TGIF1: Midline interhemispheric variant of holoprosencephaly (ORPHA:93926, very frequent); Lobar holoprosencephaly (ORPHA:93924, frequent); Alobar holoprosencephaly (ORPHA:93925, very frequent); 1 more
- TP63: Cleft lip/palate (ORPHA:199306, frequent)
- TRIM8: Early infantile developmental and epileptic encephalopathy (ORPHA:1934, frequent)
- TRIO (trio Rho guanine nucleotide exchange factor): Micrognathia-recurrent infections-behavioral abnormalities-mild intellectual disability syndrome (ORPHA:476126, occasional)
- TRMT10C: combined oxidative phosphorylation defect type 30 (OMIM:616974, 1/2)
- TRMU: Mitochondrial myopathy with reversible cytochrome C oxidase deficiency (ORPHA:254864, occasional)
- TSEN15: Pontocerebellar hypoplasia type 2 (ORPHA:2524, frequent)
- TSEN2: pontocerebellar hypoplasia type 2B (OMIM:612389, 1/1); Pontocerebellar hypoplasia type 2 (ORPHA:2524, frequent)
- TSEN34 (tRNA splicing endonuclease subunit 34): Pontocerebellar hypoplasia type 2 (ORPHA:2524, frequent)
- TSEN54: Pontocerebellar hypoplasia type 2 (ORPHA:2524, frequent); pontocerebellar hypoplasia type 2A (OMIM:277470)
- TSFM: fatal mitochondrial disease due to combined oxidative phosphorylation defect type 3 (OMIM:610505, 1/2)
- UBA1: Infantile-onset X-linked spinal muscular atrophy (ORPHA:1145, very frequent)
- UBB: Cleft velum (ORPHA:99772, frequent)
- UBE3A: Angelman syndrome due to maternal 15q11q13 deletion (ORPHA:98794, frequent); Angelman syndrome due to paternal uniparental disomy of chromosome 15 (ORPHA:98795, occasional); Angelman syndrome due to a point mutation (ORPHA:411511, occasional)
- UGP2: developmental and epileptic encephalopathy, 83 (OMIM:618744)
- UNC13A: neurodevelopmental disorder with hypotonia, epilepsy, and absent speech (OMIM:621455, 1/1)
- UQCRC2: mitochondrial complex III deficiency nuclear type 5 (OMIM:615160, 1/3)
- USP7: Hao-Fountain syndrome due to 16p13.2 microdeletion (ORPHA:500055, occasional)
- VPS13B (vacuolar protein sorting 13 homolog B): Cohen syndrome (OMIM:216550, 1/2)
- VRK1: pontocerebellar hypoplasia type 1A (OMIM:607596, 1/2)
- ZFX: intellectual developmental disorder, X-linked, syndromic 37 (OMIM:301118, 1/18)
- ZIC2: Midline interhemispheric variant of holoprosencephaly (ORPHA:93926, very frequent); Lobar holoprosencephaly (ORPHA:93924, frequent); Alobar holoprosencephaly (ORPHA:93925, very frequent); 1 more
- ZNF699 (zinc finger protein 699): DEGCAGS syndrome (OMIM:619488, 1/13)

Phenotype: Poor suck
An inadequate sucking reflex, resulting in the difficult of newborns to be breast-fed.
Identifier: HP:0002033
Synonyms: Poor sucking; Sucking weakness
Parent terms: is a Feeding difficulties in infancy
